PMC3721393-bjc2013326x2.xls-Melanoma SOX10 Gene Signature-Gene Name SOX10
Homo sapiens, Enrichr library Rummagene transcription factors

Study: PMC3721393
Set type: gene sets mined from supplementary tables of open-access papers
Resource: https://rummagene.com/

Genes (150):
- P2RX7 (purinergic receptor P2X 7)
- TRIM63 (tripartite motif containing 63)
- NRP2 (neuropilin 2)
- TRIM43 (tripartite motif containing 43)
- SOX6 (SRY-box transcription factor 6)
- TRIM77 (tripartite motif containing 77)
- CRTAP (cartilage associated protein)
- PKNOX2 (PBX/knotted 1 homeobox 2)
- PTPRJ (protein tyrosine phosphatase receptor type J)
- HMG20B (high mobility group 20B)
- ITPKB (inositol-trisphosphate 3-kinase B)
- TMCC2 (transmembrane and coiled-coil domain family 2)
- MAN2A2 (mannosidase alpha class 2A member 2)
- ASB9 (ankyrin repeat and SOCS box containing 9)
- ROPN1B (rhophilin associated tail protein 1B)
- LZTS1 (leucine zipper tumor suppressor 1)
- TRIM49D2 (tripartite motif containing 49D2)
- AP1S2 (adaptor related protein complex 1 subunit sigma 2)
- PPT2 (palmitoyl-protein thioesterase 2)
- ALX1 (ALX homeobox 1)
- SDC3 (syndecan 3)
- PLEKHH1 (pleckstrin homology, MyTH4 and FERM domain containing H1)
- RNF144A (ring finger protein 144A)
- TRIM49C (tripartite motif containing 49C)
- SOX5 (SRY-box transcription factor 5)
- PAX3 (paired box 3)
- PACSIN2 (protein kinase C and casein kinase substrate in neurons 2)
- FOXD3 (forkhead box D3)
- GAS2L3 (growth arrest specific 2 like 3)
- POU3F2 (POU class 3 homeobox 2)
- SGCD (sarcoglycan delta)
- PLP1 (proteolipid protein 1)
- TRIM49 (tripartite motif containing 49)
- RNF157 (ring finger protein 157)
- RXRG (retinoid X receptor gamma)
- EDNRB (endothelin receptor type B)
- GPM6B (glycoprotein M6B)
- PLOD3 (procollagen-lysine,2-oxoglutarate 5-dioxygenase 3)
- CYP27A1 (cytochrome P450 family 27 subfamily A member 1)
- STK32A (serine/threonine kinase 32A)
- SLC35B4 (solute carrier family 35 member B4)
- CRACD (capping protein inhibiting regulator of actin dynamics)
- ST3GAL6 (ST3 beta-galactoside alpha-2,3-sialyltransferase 6)
- IRF4 (interferon regulatory factor 4)
- CNP (2',3'-cyclic nucleotide 3' phosphodiesterase)
- BIN3 (bridging integrator 3)
- THEM4 (thioesterase superfamily member 4)
- PDE10A (phosphodiesterase 10A)
- LEF1 (lymphoid enhancer binding factor 1)
- RENBP (renin binding protein)
- GREB1 (growth regulating estrogen receptor binding 1)
- IGSF3 (immunoglobulin superfamily member 3)
- ETV5 (ETS variant transcription factor 5)
- RNF125 (ring finger protein 125)
- TTYH2 (tweety family member 2)
- DUSP4 (dual specificity phosphatase 4)
- TRIM64 (tripartite motif containing 64)
- SEMA6A (semaphorin 6A)
- MLPH (melanophilin)
- LYST (lysosomal trafficking regulator)
- TBC1D16 (TBC1 domain family member 16)
- DAAM2 (dishevelled associated activator of morphogenesis 2)
- ANKRD54 (ankyrin repeat domain 54)
- SLC6A15 (solute carrier family 6 member 15)
- GLUD1 (glutamate dehydrogenase 1)
- GDF11 (growth differentiation factor 11)
- TRIM2 (tripartite motif containing 2)
- TRIB2 (tribbles pseudokinase 2)
- MPPED2 (metallophosphoesterase domain containing 2)
- INPP5F (inositol polyphosphate-5-phosphatase F)
- CDK2 (cyclin dependent kinase 2)
- TRIM49D1 (tripartite motif containing 49D1)
- PHACTR1 (phosphatase and actin regulator 1)
- CAPN3 (calpain 3)
- MOK (MOK protein kinase)
- AGPAT1 (1-acylglycerol-3-phosphate O-acyltransferase 1)
- COL9A3 (collagen type IX alpha 3 chain)
- CITED1 (Cbp/p300 interacting transactivator with ED-rich tail 1)
- STXBP1 (syntaxin binding protein 1)
- IFT81 (intraflagellar transport 81)
- ZNF106 (zinc finger protein 106)
- LDLRAD3 (low density lipoprotein receptor class A domain containing 3)
- SHC4 (SHC adaptor protein 4)
- GLUD2 (glutamate dehydrogenase 2)
- TRIM64B (tripartite motif containing 64B)
- ST3GAL5 (ST3 beta-galactoside alpha-2,3-sialyltransferase 5)
- MIA (MIA SH3 domain containing)
- TUBB4A (tubulin beta 4A class IVa)
- SNX10 (sorting nexin 10)
- TTLL4 (tubulin tyrosine ligase like 4)
- PMEL (premelanosome protein)
- ATP1A1 (ATPase Na+/K+ transporting subunit alpha 1)
- TRIM51 (tripartite motif-containing 51)
- DCT (dopachrome tautomerase)
- HPS4 (HPS4 biogenesis of lysosomal organelles complex 3 subunit 2)
- FBXO7 (F-box protein 7)
- CDH19 (cadherin 19)
- MITF (melanocyte inducing transcription factor)
- CHST10 (carbohydrate sulfotransferase 10)
- EXTL1 (exostosin like glycosyltransferase 1)
- CD63 (CD63 molecule)
- SPATA6 (spermatogenesis associated 6)
- ST6GALNAC3 (ST6 N-acetylgalactosaminide alpha-2,6-sialyltransferase 3)
- BACE2 (beta-secretase 2)
- TRIM51G (tripartite motif-containing 51G)
- PFKM (phosphofructokinase, muscle)
- ROPN1 (rhophilin associated tail protein 1)
- CPN1 (carboxypeptidase N subunit 1)
- TBC1D7 (TBC1 domain family member 7)
- TRIM43B (tripartite motif containing 43B)
- ERBB3 (erb-b2 receptor tyrosine kinase 3)
- ZNF827 (zinc finger protein 827)
- TMEM229B (transmembrane protein 229B)
- MBP (myelin basic protein)
- KAT2B (lysine acetyltransferase 2B)
- NFATC2 (nuclear factor of activated T cells 2)
- S100A1 (S100 calcium binding protein A1)
- TYR (tyrosinase)
- BAMBI (BMP and activin membrane bound inhibitor)
- PMP22 (peripheral myelin protein 22)
- SLC45A2 (solute carrier family 45 member 2)
- MSI2 (musashi RNA binding protein 2)
- PAQR8 (progestin and adipoQ receptor family member 8)
- SNCA (synuclein alpha)
- SOX10 (SRY-box transcription factor 10)
- ZNF697 (zinc finger protein 697)
- SLC6A8 (solute carrier family 6 member 8)
- PHLDA1 (pleckstrin homology like domain family A member 1)
- INPP4B (inositol polyphosphate-4-phosphatase type II B)
- RPS6KA5 (ribosomal protein S6 kinase A5)
- TRIM64C (tripartite motif containing 64C)
- MLANA (melan-A)
- QDPR (quinoid dihydropteridine reductase)
- OTUD7B (OTU deubiquitinase 7B)
- SLC35B2 (solute carrier family 35 member B2)
- FMN1 (formin 1)
- ST3GAL4 (ST3 beta-galactoside alpha-2,3-sialyltransferase 4)
- S100B (S100 calcium binding protein B)
- IGSF11 (immunoglobulin superfamily member 11)
- TYRO3 (TYRO3 protein tyrosine kinase)
- SLC23A2 (solute carrier family 23 member 2)
- CDK5R1 (cyclin dependent kinase 5 regulatory subunit 1)
- GAS7 (growth arrest specific 7)
- PIR (pirin)
- GPRC5B (G protein-coupled receptor class C group 5 member B)
- TRIM49B (tripartite motif containing 49B)
- GJB1 (gap junction protein beta 1)
- ARNT2 (aryl hydrocarbon receptor nuclear translocator 2)
- RAB38 (RAB38, member RAS oncogene family)
- SNX8 (sorting nexin 8)
